# commissure of the caudal tuberculum

Organism: Danio rerio
Source: Alliance of Genome Resources curated wild-type expression
Aspect: zebrafish anatomy

Commissure in the  ventral diencephalon that lies rostral to the ventral flexure and caudal of the posterior tuberal nucleus.  Axons from the supraoptic tract extend across the hypothalamus and enter this commissure.

Genes expressed here (1):
- gal (galanin and GMAP prepropeptide): (Larval:Days 7-13, immunohistochemistry) PMID:22522977

Identifier: ZFA:0000491
Synonyms: commissura tuberculi posterioris; commissure of the posterior tuberculum
Parent terms: is a diencephalic white matter
